GO Molecular Function Annotations
Organism: Homo sapiens
Source: Harmonizome
curated annotations of genes with molecular functions

L3HYPDH, SRR (racemase and epimerase activity, acting on amino acids and derivatives; Catalysis of a reaction that alters the configuration of one or more chiral centers in an amino acid. (Gene Ontology, GO_0016855))
ANKH (inorganic diphosphate transmembrane transporter activity; Catalysis of the transfer of inorganic diphosphate across a membrane. (Gene Ontology, GO_0030504))
B3GNT5 (beta-galactosyl-n-acetylglucosaminylgalactosylglucosyl-ceramide beta-1,3-acetylglucosaminyltransferase activity; Catalysis of the reaction: UDP-N-acetyl-D-glucosamine + beta-D-galactosyl-1,4-N-acetyl-beta-D-glucosaminyl-1,3-beta-D-galactosyl-1,4-beta-D-glucosylceramide = UDP + N-acetyl-D-glucosaminyl-1,3-beta-D-galactosyl-1,4-N-acetyl-beta-D-glucosaminyl-1,3-beta-D-galactosyl-1,4-beta-D-glucosylceramide. (Gene Ontology, GO_0008457))
INPP1 (inositol-1,3,4-trisphosphate 1-phosphatase activity; Catalysis of the reaction: D-myo-inositol 1,3,4-trisphosphate + H2O = myo-inositol 3,4-bisphosphate + phosphate. (Gene Ontology, GO_0052829))
ACVR1, ACVRL1, BMPR1B, TGFBR1 (transforming growth factor beta receptor activity, type i; Combining with a complex of transforming growth factor beta and a type II TGF-beta receptor to initiate a change in cell activity; upon binding, acts as a downstream transducer of TGF-beta signals. (Gene Ontology, GO_0005025))
MRGPRX2 (mast cell secretagogue receptor activity)
CCR7 (chemokine (c-c motif) ligand 19 binding; Interacting selectively and non-covalently with chemokine (C-C motif) ligand 19. (Gene Ontology, GO_0035757))
ALKBH2, ALKBH3, FTO (dna-n1-methyladenine dioxygenase activity; Catalysis of the oxidative demethylation of N1-methyladenine and N3-methylcytosine in DNA and RNA, with concomitant decarboxylation of 2-oxoglutarate and releases oxidized methyl group on N1-methyladenine and N3-methylcytosine as formaldehyde. (Gene Ontology, GO_0043734))
GAL (type 1 galanin receptor binding; Interacting selectively and non-covalently with a type 1 galanin receptor. (Gene Ontology, GO_0031764))
IL1RN, IL36RN, PXDN (interleukin-1 receptor antagonist activity; Blocks the binding of interleukin-1 to the interleukin-1 receptor complex. (Gene Ontology, GO_0005152))
SLC17A1, SLC17A7, SLC34A1, SLC34A2, SLC34A3 (sodium-dependent phosphate transmembrane transporter activity; Catalysis of the transfer of phosphate (PO4 3-) ions from one side of a membrane to the other, requiring sodium ions. (Gene Ontology, GO_0015321))
CSF3 (granulocyte colony-stimulating factor receptor binding; Interacting selectively and non-covalently with the granulocyte colony-stimulating factor receptor. (Gene Ontology, GO_0005130))
AQP9, SLC25A4, SLC25A5, SLC28A3 (purine nucleobase transmembrane transporter activity; Catalysis of the transfer of purine nucleobases, one of the two classes of nitrogen-containing ring compounds found in DNA and RNA, from one side of a membrane to the other. (Gene Ontology, GO_0005345))
AKR1C3, DHRS9, HSD17B1, HSD17B2, HSD17B6, HSD17B8 (testosterone dehydrogenase (nad+) activity; Catalysis of the reaction: testosterone + NAD+ = androst-4-ene-3,17-dione + NADH. (Gene Ontology, GO_0047035))
SLC3A2, SLC8A1, SLC8A2, SLC8A3, SLC8B1 (calcium:sodium antiporter activity; Catalysis of the transfer of a solute or solutes from one side of a membrane to the other according to the reaction: Ca2+(in) + Na+(out) = Ca2+(out) + Na+(in). (Gene Ontology, GO_0005432))
SLC24A1, SLC24A2, SLC24A3, SLC24A4, SLC24A5 (calcium, potassium:sodium antiporter activity; Catalysis of the transfer of a solute or solutes from one side of a membrane to the other according to the reaction: Ca2+(in) + K+(in) + Na+(out) = Ca2+(out) + K+(out) + Na+(in). (Gene Ontology, GO_0008273))
SLC1A4, SLC36A1, SLC36A2, SLC36A3, SLC6A15 (l-proline transmembrane transporter activity; Catalysis of the transfer of L-proline from one side of a membrane to the other. L-proline is pyrrolidine-2-carboxylic acid. (Gene Ontology, GO_0015193))
MTHFD1, MTHFD1L, MTHFD2, MTHFD2L (formate-tetrahydrofolate ligase activity; Catalysis of the reaction: ATP + formate + tetrahydrofolate = ADP + phosphate + 10-formyltetrahydrofolate. (Gene Ontology, GO_0004329))
MTHFD1, MTHFD1L, MTHFD2, MTHFD2L (methylenetetrahydrofolate dehydrogenase (nadp+) activity)
